Organism: Homo sapiens
Source: miEAA, GO Annotations indirect mature

microRNAs (141):
hsa-let-7b-5p, hsa-miR-106a-5p, hsa-miR-106b-5p, hsa-miR-10a-5p, hsa-miR-1178-5p, hsa-miR-1207-5p, hsa-miR-1238-3p, hsa-miR-125a-3p, hsa-miR-1273h-5p, hsa-miR-1281, hsa-miR-130a-3p, hsa-miR-130b-3p, hsa-miR-130b-5p, hsa-miR-147a, hsa-miR-149-3p, hsa-miR-150-5p, hsa-miR-151a-5p, hsa-miR-151b, hsa-miR-155-3p, hsa-miR-17-5p, hsa-miR-181c-5p, hsa-miR-186-5p, hsa-miR-187-3p, hsa-miR-1910-3p, hsa-miR-197-3p,
hsa-miR-19a-3p, hsa-miR-20a-5p, hsa-miR-20b-5p, hsa-miR-2116-3p, hsa-miR-218-5p, hsa-miR-224-5p, hsa-miR-26b-5p, hsa-miR-301a-3p, hsa-miR-301b-3p, hsa-miR-302a-3p, hsa-miR-302b-3p, hsa-miR-302c-3p, hsa-miR-302d-3p, hsa-miR-302e, hsa-miR-30b-3p, hsa-miR-30c-1-3p, hsa-miR-30c-2-3p, hsa-miR-30c-5p, hsa-miR-31-5p, hsa-miR-3128, hsa-miR-3150b-3p, hsa-miR-3156-3p, hsa-miR-3183, hsa-miR-320a-3p, hsa-miR-335-5p,
hsa-miR-3665, hsa-miR-3666, hsa-miR-3667-3p, hsa-miR-3685, hsa-miR-3689a-3p, hsa-miR-3689b-3p, hsa-miR-3689c, hsa-miR-3714, hsa-miR-372-3p, hsa-miR-373-3p, hsa-miR-375-3p, hsa-miR-3911, hsa-miR-423-3p, hsa-miR-425-5p, hsa-miR-4295, hsa-miR-4297, hsa-miR-4301, hsa-miR-4425, hsa-miR-4434, hsa-miR-4516, hsa-miR-452-5p, hsa-miR-4524b-3p, hsa-miR-454-3p, hsa-miR-4707-3p, hsa-miR-4713-5p,
hsa-miR-4723-3p, hsa-miR-4723-5p, hsa-miR-4724-3p, hsa-miR-4728-5p, hsa-miR-4736, hsa-miR-4738-5p, hsa-miR-4749-3p, hsa-miR-4763-3p, hsa-miR-4781-5p, hsa-miR-4784, hsa-miR-483-3p, hsa-miR-5193, hsa-miR-519a-3p, hsa-miR-519b-3p, hsa-miR-519c-3p, hsa-miR-519d-3p, hsa-miR-520a-3p, hsa-miR-520b-3p, hsa-miR-520c-3p, hsa-miR-520d-3p, hsa-miR-520e-3p, hsa-miR-526b-3p, hsa-miR-532-3p, hsa-miR-539-5p, hsa-miR-548az-5p,
hsa-miR-548e-5p, hsa-miR-548n, hsa-miR-548t-5p, hsa-miR-5581-5p, hsa-miR-5586-5p, hsa-miR-5698, hsa-miR-5703, hsa-miR-574-5p, hsa-miR-644a, hsa-miR-6511a-5p, hsa-miR-657, hsa-miR-660-3p, hsa-miR-670-3p, hsa-miR-6769a-3p, hsa-miR-6769b-3p, hsa-miR-6779-5p, hsa-miR-6780a-3p, hsa-miR-6780a-5p, hsa-miR-6782-3p, hsa-miR-6785-5p, hsa-miR-6787-3p, hsa-miR-6788-5p, hsa-miR-6799-5p, hsa-miR-6809-5p, hsa-miR-6825-5p,
hsa-miR-6867-5p, hsa-miR-6870-5p, hsa-miR-6881-3p, hsa-miR-6883-5p, hsa-miR-6892-3p, hsa-miR-7106-5p, hsa-miR-7109-5p, hsa-miR-7110-3p, hsa-miR-7111-3p, hsa-miR-7111-5p, hsa-miR-7150, hsa-miR-765, hsa-miR-887-5p, hsa-miR-92a-1-5p, hsa-miR-93-5p, hsa-miR-944

microRNA set: dihydropyrimidinase activity (GO:0004157)
